# Non-classical Monocyte Peripheral Blood Human

Organism: Homo sapiens
Source: Enrichr library CellMarker 2024
Set type: marker genes of a cell type
Resource: http://bio-bigdata.hrbmu.edu.cn/CellMarker/

Genes (10):
CEACAM8 IL3RA CD33 FUT4 FCN1 CDKN1C CSF1R PTPRC FCGR3A LYZ
